Organism: Homo sapiens
Source: Harmonizome dataset PFOCR Pathway Figure Associations 2024
Set type: pathway
Association: protein-pathway associations extracted from figures in published literature
Measurement: association by literature curation

Genes (12):
APP, BAD, BAX, BID, CAD, CAST, DIABLO, ENDOG, FAS, HTRA2, MCL1, TNF

Gene list: PMC3108205__F4
Delay in apoptosis at 9 hr (Pathway Figure Optical Character Recognition, )
Study: PMC3108205
Link: https://pfocr.wikipathways.org/figures/PMC3108205__F4.html
